# BL4310 (SAPS2)

Organism: Homo sapiens
Source: Harmonizome dataset NURSA Protein Complexes
Set type: protein complex
Association: protein-protein complex associations by identification of protein in complex recovered using IP-MS
Measurement: protein complex by immuno-precipitation followed by mass spectrometry

Genes (101):
ACTB, ACTL6A, ANKRD28, ANKRD52, ARHGEF2, C4A, CCAR2, CCNK, CLCF1, DCD, DDX39A, DNTTIP1, DSP, EEF1A1, EEF1D, ERH, EXOSC3, FANCA, FANCE, FANCG, FANCL, FHOD1, FKBP15, FLNA, FUBP1,
GAPDH, GSTP1, H2AZ2, H4C1, HDAC1, HDAC2, HNRNPU, HSP90AB1, HSPA1A, HSPA1L, HSPA5, HSPA8, HSPB1, KHSRP, LMNA, LZTR1, MIDEAS, MKI67, MNT, MYH9, MYL12B, MYL6, NASP, NPM1, NUCLEOLIN,
NUMA1, PCBP1, PCMT1, PPP6C, PPP6R1, PPP6R2, PPP6R3, PRKDC, PRPF19, RBBP4, RFX3, RPL11, RPL13, RPL17, RPL31, RPL7, RPLP2, RPS13, RPS14, RPS18, RPS25, RPS3, RPS4X, RPS8, RUVBL1,
RUVBL2, SEPTIN7, SEPTIN9, SHROOM3, SIN3A, SLTM, SUDS3, SYNCRIP, TCOF1, TEX2, TOP2A, TOP2B, TP53, TRIM28, TRIP13, TUBA1C, TUBB, TUBB4B, TUBG1, TUBGCP2, TUBGCP3, U2AF2, UBC, UBQLN1, VARS1,
XRCC6
